Relations of Homo sapiens SMIM22 in curated interaction databases, through Pathway Commons

SMIM22 interacts with CANX (IntAct) [PMID 29765154]; CPT1A (IntAct) [PMID 29765154]; DDOST (IntAct) [PMID 29765154]; ESYT1 (IntAct) [PMID 29765154]; LMAN2 (IntAct) [PMID 29765154]; PRKDC (IntAct) [PMID 29765154]; RPN1 (IntAct) [PMID 29765154]; RPN2 (IntAct) [PMID 29765154]; SLC27A3 (IntAct) [PMID 29765154]; SPINT2 (IntAct) [PMID 29765154]; SQLE (IntAct) [PMID 29765154]; UNC45A (IntAct) [PMID 29765154].